Organism: Gallus gallus
Source: Gene Ontology annotations
Aspect: biological process
Evidence codes: IEA electronic annotation

Genes annotated directly (3):
- PKN3 (protein kinase N3): involved in, IEA
- NANOS1 (nanos C2HC-type zinc finger 1): involved in, IEA
- FAT2 (FAT atypical cadherin 2): involved in, IEA

Further genes annotated to more specific terms (6):
KANK1, KIT, TESK1, ANLN, FERMT1, ARSB

GO term: epithelial cell migration
The orderly movement of an epithelial cell from one site to another, often during the development of a multicellular organism.
Identifier: GO:0010631
Parent terms: is a ameboidal-type cell migration; part of epithelium migration
Child terms with annotated genes: keratinocyte migration (1); intestinal epithelial cell migration (1); podocyte cell migration (3); melanocyte migration (1)
